Disease: Three M Syndrome 1
Species: Rattus norvegicus
Database: Rat Genome Database disease ontology annotations
Identifier: DOID:9005349
Synonyms: 3M1; 3M Syndrome 1; CUL7-RELATED CONDITION; CUL7-RELATED DISORDERS
Parent terms: is a 3-M syndrome
Evidence codes: ISO sequence orthology

Genes annotated directly (2):
- Cul7 (cullin 7): ISO from OMIM; ISO from ClinVar PMID:16142236
- Obsl1 (obscurin like cytoskeletal adaptor 1): ISO from ClinVar PMID:25741868
